Organism: Homo sapiens
Source: ChEA3 tissue library, lung
Content: genes co-expressed with the factor in samples of this tissue

Co-expressed genes (300):
NPFFR1, TRMT9B, LGI1, FBXO48, SLC24A4, NKAP, CICP27, TCEANC2, CFAP251, ZNF793, CNGB1, XKR4, MAS1, KIF6, ZNF492, SCLY, MYH7B, TAF8, LRRC2, C4orf36, ASGR1, SHISA9, GSTO2, FOXL2NB, ZNF19,
STRC, CFAP92, MOBP, ZNF891, PSPN, ZNF200, FAM135B, RPLP0P2, CORIN, TLCD2, MGAT4C, RNFT2, BCRP2, A1BG, ZNF285, SLC16A10, XPNPEP3, ZNF483, PXYLP1, ZNF556, ANKS4B, MRPS17P1, ALG14, RP11-307A17.2, CEP43,
ZBTB8A, NANOG, GALR1, FAM221A, RPS6KA5, ACSL6, DRAXIN, FEM1A, LRRC57, INO80C, GPALPP1, CA5A, ZNF506, CFAP97D1, SLC1A6, SLC25A45, CHRNA7, ZKSCAN3, IBA57, MMS22L, TCF23, DISP2, KIR3DX1, EFCAB11, ZNF844,
MYO15A, AC007040.11, TCEANC, CTC-281F24.3, METTL21A, KLHL33, ZNF527, ZNF665, PPIAL4G, ZBTB8B, EFCAB12, GPLD1, HINFP, AP1M1, ACKR2, RP11-10O17.1, MEIOC, CRPPA, PAAF1, CYB5R5, ZNF568, EFCAB3, RP5-1000K24.2, FUT2, RP1L1,
KCNMB1, GSG1, ZNF383, HYKK, NOX5, AC008132.13, CACNA1E, SLC35E3, RILPL2, ASPA, ABCA9, RP11-111M22.2, PDE6A, RP11-74M13.4, ATP6V0A2, NUGGC, ATXN3, SLC36A2, RDH16, RP11-192H23.4, OR7D2, UTS2B, ZNF225, AC002429.5, DELEC1,
C15orf40, LRRTM4, CYB561A3, GPR137C, SLC25A16, GRID2, HTN3, ZBTB25, CATSPERG, DNM1P46, STK31, CCDC30, SRARP, XKR9, KCNB1, ZNF850, SLC51A, NIBAN3, ZNF284, HNRNPA1P54, ABCC13, ZNF493, EYS, ABHD12B, PROSER3,
CES3, CA6, CRYBB2P1, PCBD2, CREG2, ADCY2, ZNF674, FAM153B, SLC14A2, CCDC122, ZDHHC15, ZNF788P, LINC02898, RP1-76C18.1, TTC7B, SLC29A4, MCF2L2, MYT1L, FAR2P1, HERC2P8, DPY19L2P2, UNC13C, CPN2, ARHGEF9, TBC1D32,
SRGAP1, REXO1L6P, PATE4, GYG2P1, PGBD4, ZNF557, GTF2IP13, PKD1L2, RP11-308D16.2, GADL1, NXNL2, SLC38A9, LYRM7, TCAF2, OR4A14P, ORAI2, ZNF8, ZNHIT3, TMEM192, HERC2P5, RP11-402K9.1, C3orf70, PDZD7, RP11-586D19.1, ZNF519,
SYT12, ACOT11, EIF4E, OTOA, ZNF670-ZNF695, RP11-536C10.3, PSG6, ZNF562, ACBD7, HTRA4, OPRM1, MED9, ZC3H11D, SPMIP5, CHST12, ASB3, PCDHA4, KCNK6, RGMA, AC008072.1, LDHAL6CP, ZNF99, HAMP, SLC52A1, GABRA4,
PGM5P2, CNR2, KIAA2012, RP11-153M7.3, GLIPR1L2, GRIN2B, CYP3A5, ACSF3, HTN1, PEX26, FRRS1L, TRPM3, CCDC169, TRIM73, REXO1L1P, SHC4, MYLK3, SLC15A1, ALG11, ZNF321P, CFAP69, LAMB4, VPS53, HELB, SLC7A14,
LCLAT1, ZNF382, CHRNA4, ZNF785, ZNF320, RP11-566K19.12, TSSC2, MROH7, DUX4L26, KB-1980E6.2, NME7, AP002962.1, IGHVII-30-43, HRG, SLCO1A2, CACNG8, NUBPL, TMEM182, UNC80, FAM47E, GABPB2, WDR97, SLC26A8, TRIM72, ST8SIA1,
ADH4, ACSM2A, C4BPB, GABRG3, USH2A, EPPIN, SSTR2, DNAL1, SLC28A2, ADPRHL1, L2HGDH, CYP1A2, MTO1, GNRHR2, RP11-526A4.1, CDH8, AP3B2, FAM110D, OPRD1, SCRG1, CHST6, ICA1L, SPP2, TMEM212, AL023806.1

Transcription factor: CRX (cone-rod homeobox)
